Organism: Mus musculus
Source: CellMarker 2.0
Tissue: Kidney
Condition: normal

Marker genes (2):
- Cd44 (CD44 antigen): experiment (PMID 32743070)
- Mki67 (antigen identified by monoclonal antibody Ki 67): reported as Ki-67; experiment (PMID 32743070)

Cell type: Intermediate parietal epithelial cell (PEC), Kidney
Papers: Role of Ca 2+ transients at the node of the mouse embryo in breaking of left-right symmetry. Science advances 2020 (PMID 32743070)
